Organism: Xenopus tropicalis
Source: Alliance of Genome Resources disease annotations
Evidence codes: IEA electronic annotation

Associated genes (1):
- gata1 (GATA binding protein 1): implicated via orthology, IEA based on GATA1 (Hsa)

Disease: congenital nonspherocytic hemolytic anemia 9
A congenital nonspherocytic hemolytic anemia that has material basis in hemizygous or heterozygous mutation in the GATA1 gene on chromosome Xp11.
Identifier: DOID:0051008
Synonyms: CNSHA9; HAEADA; Hemolytic Anemia due to Elevated Adenosine Deaminase; Hemolytic Anemia due to Elevated Erythrocyte ADA
Parent terms: is a X-linked recessive disease; is a congenital nonspherocytic hemolytic anemia
